# Midshaft hypospadias

Organism: Homo sapiens
Source: Human Phenotype Ontology gene annotations

Hypospadias with location of the urethral meatus in the middle of the inferior shaft of the penis.

Genes with this phenotype in their diseases (1):
- CYP11A1 (cytochrome P450 family 11 subfamily A member 1): Inherited isolated adrenal insufficiency due to partial CYP11A1 deficiency (ORPHA:289548, occasional); 46,XY difference of sex development-adrenal insufficiency due to CYP11A1 deficiency (ORPHA:168558, occasional)

Identifier: HP:0012854
Parent terms: is a Penile hypospadias
